Organism: Danio rerio
Source: FishEnrichr library Phenotype GeneRIF Predicted zscore
Set type: genes predicted for the term from their co-expression with genes already linked to it

Genes (73):
- mlc1 (modulator of VRAC current 1)
- hs3st3l (heparan sulfate (glucosamine) 3-O-sulfotransferase 3-like)
- glra1 (glycine receptor, alpha 1)
- cplx2a (complexin 2a)
- zbtb4 (zinc finger and BTB domain containing 4)
- fus (FUS DNA/RNA binding protein)
- cdh2 (cadherin 2, type 1, N-cadherin (neuronal))
- macf1a (microtubule actin crosslinking factor 1a)
- cacna1aa (calcium voltage-gated channel subunit alpha1 Aa)
- snap25a (synaptosome associated protein 25a)
- appb (amyloid beta precursor protein b)
- opn1sw2 (opsin 1 (cone pigments), short-wave-sensitive 2)
- rhol (rhodopsin, like)
- kif1b (kinesin family member 1B)
- ldb2a (LIM domain binding 2a)
- pax6b (paired box 6b)
- cntn1b (contactin 1b)
- cdc14aa (cell division cycle 14Aa)
- inaa (internexin neuronal intermediate filament protein, alpha a)
- thrb (thyroid hormone receptor beta)
- pgk1 (phosphoglycerate kinase 1)
- appa (amyloid beta precursor protein a)
- six3b (SIX homeobox 3b)
- nxph1 (neurexophilin 1)
- shox (shox homeobox)
- dmxl2 (Dmx like 2)
- pdgfrb (platelet-derived growth factor receptor, beta polypeptide)
- guca1ab.1 (guanylate cyclase activator 1Ab.1)
- robo2 (roundabout, axon guidance receptor, homolog 2 (Drosophila))
- inab (internexin neuronal intermediate filament protein, alpha b)
- clstn1 (calsyntenin 1)
- s100b (S100 calcium binding protein, beta (neural))
- ccdc136b (coiled-coil domain containing 136b)
- gja1b (gap junction protein alpha 1b)
- opn1lw1 (opsin 1 (cone pigments), long-wave-sensitive, 1)
- LOC101883726
- slc1a2b (solute carrier family 1 member 2b)
- fez1 (fasciculation and elongation protein zeta 1 (zygin I))
- mef2d (myocyte enhancer factor 2d)
- crhb (corticotropin releasing hormone b)
- cacng2a (calcium voltage-gated channel auxiliary subunit gamma 2a)
- diras1a (DIRAS family GTPase 1a)
- gatd3l (glutamine amidotransferase class 1 domain containing 3, like)
- rho (rhodopsin)
- scn8aa (sodium channel, voltage gated, type VIII, alpha subunit a)
- vsx1 (visual system homeobox 1 homolog, chx10-like)
- dpysl3 (dihydropyrimidinase like 3)
- eno2 (enolase 2)
- myo18aa (myosin XVIIIAa)
- elovl4b (ELOVL fatty acid elongase 4b)
- myh10 (myosin, heavy chain 10, non-muscle)
- gabrb2a (gamma-aminobutyric acid type A receptor subunit beta2a)
- ndrg1b (N-myc downstream regulated 1b)
- cacna1ab (calcium voltage-gated channel subunit alpha1 Ab)
- nme2a (NME/NM23 nucleoside diphosphate kinase 2a)
- bhlhe22 (basic helix-loop-helix family, member e22)
- pkd2 (polycystic kidney disease 2)
- cep290 (centrosomal protein 290)
- rbp3 (retinol binding protein 3)
- gnb5b (G protein subunit beta 5b)
- otx2b (orthodenticle homeobox 2b)
- calb2b (calbindin 2b)
- slc4a4a (solute carrier family 4 member 4a)
- slc17a7a (solute carrier family 17 member 7a)
- opn4.1 (opsin 4.1)
- ndrg4 (NDRG family member 4)
- opn1lw2 (opsin 1 (cone pigments), long-wave-sensitive, 2)
- synj1 (synaptojanin 1)
- slc6a5 (solute carrier family 6 member 5)
- gsk3ba (glycogen synthase kinase 3 beta, genome duplicate a)
- mbpa (myelin basic protein a)
- six7 (SIX homeobox 7)
- calcr (calcitonin receptor)

Set: posterior lateral line nerve
